VAX1 (Homo sapiens): relations recorded in MSigDB transcription factor motif sets

VAX1 has its expression controlled by AR; CEBPA; CUX1; E2F1; EGR1; EGR2; EGR3; EGR4; FOXA1; FOXA2; FOXC1; FOXF2; FOXN1; FOXO4; FOXQ1; GABPB1; GATA6; GCM1; GTF2A1; GTF2A2; HNF1A; IRF1; JUN; KAT2B; LEF1.
VAX1 has its expression controlled by MAX; MYC; NKX2-1; NR3C1; PBX1; PITX2; POU3F2; PTF1A; SOX9; SP1; STAT1; STAT5A; STAT5B; TCF4; TP53; VDR; YY1; ZEB1.